Disease: retinitis pigmentosa 102
Species: Rattus norvegicus
Database: Alliance of Genome Resources disease annotations
Description: A retinitis pigmentosa that is charaterized by onset of night blindness and loss of peripheral vision in adolescence, and eventual reduction in visual acuity with progression of disease and that has material basis in heterozygous mutation in the RNU4-2 gene on chromosome 12q24.
Identifier: DOID:0051093
Parent terms: is a autosomal dominant disease; is a retinitis pigmentosa
Evidence codes: IEA electronic annotation

Associated genes (1):
- Rnu4-2 (RNA, U4 small nuclear 2): implicated via orthology, IEA based on RNU4-2 (Hsa)
